cfa-miR-335
Canis lupus familiaris, miRDB v6.0

Method: targets predicted by MirTarget, scored from 50 to 100; a score above 80 is most likely real

Predicted targets, score 80 to 90 (46):
ARHGAP18, CALU, CHFR, CNTNAP2, CTH, DAAM1, FAM107B, GDE1, GINS2, GLYR1, GZF1, HNRNPDL, HOXD8, KAT7, KCNE1, KCNJ4, KDM4C, KRT24, LOC100685726, MED6, MS4A7, MTMR4, NAA25, NCOA2, NRXN1,
PHACTR2, PRSS46, PXDNL, RAB39A, RGS8, RNF141, RPUSD4, RUFY3, SECISBP2L, SEPHS1, SP1, SRF, SRXN1, SUN1, TARBP1, TRANK1, USP6NL, UTS2B, VAPA, ZDHHC8, ZMPSTE24

Predicted targets, score 90 to 100 (7):
- PSD3 (pleckstrin and Sec7 domain containing 3)
- ADAM28 (ADAM metallopeptidase domain 28)
- STX6 (syntaxin 6)
- DOCK4 (dedicator of cytokinesis 4)
- PIK3CG (phosphatidylinositol-4,5-bisphosphate 3-kinase catalytic subunit gamma)
- SMARCA2 (SWI/SNF related, matrix associated, actin dependent regulator of chromatin, subfamily a, member 2)
- LYN (LYN proto-oncogene, Src family tyrosine kinase)

Transcript models since retired from RefSeq, score 80 or more (88):
- XM_003434814
- XM_005615904
- XM_005615905
- XM_005617148
- XM_005621207
- XM_005621211
- XM_005621629
- XM_005624734
- XM_005625880
- XM_005626094
- XM_005626103
- XM_005626172
- XM_005626381
- XM_005626382
- XM_005626383
- XM_005626384
- XM_005626385
- XM_005626387
- XM_005626388
- XM_005626389
- XM_005626618
- XM_005627381
- XM_005628414
- XM_005628738
- XM_005632004
- XM_005633287
- XM_005633288
- XM_005634275
- XM_005634464
- XM_005634710
- XM_005634711
- XM_005636063
- XM_005636065
- XM_005636541
- XM_005636771
- XM_005637877
- XM_005641023
- XM_014106712
- XM_014106714
- XM_014106715
- XM_014107011
- XM_014107998
- XM_014108421
- XM_014109022
- XM_014109165
- XM_014109221
- XM_014109223
- XM_014109224
- XM_014109225
- XM_014109555
- XM_014109695
- XM_014111595
- XM_014114350
- XM_014115121
- XM_014116020
- XM_014117522
- XM_014117523
- XM_014117524
- XM_014117525
- XM_014117578
- XM_014117653
- XM_014117654
- XM_014117655
- XM_014117656
- XM_014117748
- XM_014119063
- XM_014119064
- XM_014119065
- XM_014119145
- XM_014120003
- XM_014120004
- XM_014120005
- XM_014120006
- XM_014120132
- XM_014120834
- XM_014121411
- XM_014122424
- XM_014122522
- XM_014122707
- XM_536302
- XM_542859
- XM_544049
- XM_544061
- XM_544260
- XM_546906
- XM_850111
- XM_850280
- XM_860764
